Organism: Gallus gallus
Source: Gene Ontology annotations
Aspect: biological process
Evidence codes: IBA biological aspect of ancestor; IEA electronic annotation

Genes annotated directly (5):
- AIFM2 (apoptosis inducing factor, mitochondria associated 2): involved in, IEA
- CBR3 (carbonyl reductase 3): involved in, IEA
- NQO1 (NAD(P)H quinone dehydrogenase 1): involved in, IEA
- VKORC1: involved in, IEA; IBA
- VKORC1L1: involved in, IEA; IBA

Further genes annotated to more specific terms (1):
- UBIAD1 (UbiA prenyltransferase domain containing 1)

GO term: vitamin K metabolic process
The chemical reactions and pathways involving any of the forms of vitamin K, quinone-derived vitamins which are involved in the synthesis of blood-clotting factors in mammals. Vitamin K substances share a methylated naphthoquinone ring structure and vary in the aliphatic side chains attached to the molecule.
Identifier: GO:0042373
Synonyms: vitamin K metabolism
Parent terms: is a ketone metabolic process
Child terms with annotated genes: vitamin K biosynthetic process (1)
